GO term: ABC-type fatty-acyl-CoA transporter activity
Species: Homo sapiens
Database: Gene Ontology annotations
Description: Catalysis of the reaction ATP + H2O + fatty acyl CoA(Side 1) = ADP + phosphate + fatty acyl CoA(Side 2). A fatty acyl CoA group is any acyl group derived from a fatty acid with a coenzyme A group attached to it.
Identifier: GO:0015607
Synonyms: ABC-type fatty-acyl-CoA transporter
Parent terms: is a organophosphate ester transmembrane transporter activity; is a nucleobase-containing compound transmembrane transporter activity; is a ATPase-coupled lipid transmembrane transporter activity; is a ABC-type transporter activity; is a sulfur compound transmembrane transporter activity
Aspect: molecular function
Evidence codes: IDA direct assay; IGI genetic interaction

Genes annotated directly (1):
- ABCD1 (ATP binding cassette subfamily D member 1): enables, IDA PMID:15682271; IGI with UniProtKB:P34230, UniProtKB:P41909 PMID:18757502
